Organism: Danio rerio
Source: Alliance of Genome Resources disease annotations
Evidence codes: IEA electronic annotation

Associated genes (1):
- cnga3a (cyclic nucleotide gated channel subunit alpha 3a): implicated via orthology, IEA based on CNGA3 (Hsa), Cnga3 (Mmu)

Disease: achromatopsia 2
An achromatopsia that has material basis in homozygous or compound heterozygous mutation in the CNGA3 gene on chromosome 2q11.
Identifier: DOID:0110007
Synonyms: ACHM2; CNGA3-RELATED RETINOPATHY; RMCH2; Rod monochromacy 2; Rod monochromatism 2; total color blindness
Parent terms: is a autosomal recessive disease; is a achromatopsia
